Set: PMC6858560-NIHMS1538530-supplement-Supplementary Tables.xlsx-Supplementary Table 21-Supplementary Table 21 Aberrant Splicing Events In TET2 SRSF2 Co-Mutated AML Patients From The TCGA Cohort TET2
Species: Homo sapiens
Database: Enrichr library Rummagene transcription factors
Study: PMC6858560
Set type: gene sets mined from supplementary tables of open-access papers
Resource: https://rummagene.com/

Genes (571):
ZGPAT, TMEM175, UHRF1, CD44, OSBPL5, ETAA1, SLC25A28, APBA3, DDI2, TNFRSF14, TFB2M, TMEM161B, SLC25A44, RACGAP1, LAIR2, ITFG2, BOLA3, SYNGR1, POP4, AGFG2, MCM8, SHPRH, EPDR1, MTO1, TPD52L2,
USP34, ZNF562, PTGES3L-AARSD1, ZNF740, NPRL3, CTDP1, PNPLA8, DUS3L, HEXA, USP33, RIPOR2, TBC1D23, SNX27, SNX14, UPF3A, FHIP2B, MDC1, NLRC5, TSSC4, ZNF638, MPI, PLD4, ODF2, IDUA, PTBP3,
PARP10, NPHP3, EIF4E, ELMOD3, BTN2A2, PITRM1, DLG1, GBGT1, ACAP3, USP9X, SLTM, CEP192, ARRB1, MCRIP1, ABHD18, SAT1, PEDS1, ABCD4, SOCS7, AARSD1, PDE7A, PIGO, KANSL2, LAIR1, RIPOR1,
CASP1, MTF2, EIF2B4, FLOT2, NPRL2, EPS15L1, DBP, SAP25, TMEM183BP, TSC2, METTL23, PNPLA6, CORO7, BTN2A1, NBN, LDLRAP1, FAM193B, PPAN, PDCD11, ULK1, CHD3, HUWE1, SCARB1, DNM1L, BCOR,
DNAJC5, UBE3A, CDCA3, UBA5, FASTKD4, CABIN1, PPM1M, DGKA, PRP4K, DENND4B, MAPK8IP3, PARP8, ACCS, TOM1L2, RELCH, SEMA4D, ZNF561, PPM1B, THUMPD2, PEDS1-UBE2V1, ATR, GPCPD1, STX4, CD96, CLEC2D,
R3HDM2, PPIL3, SLC25A39, TFEC, LST1, NF1, DHX40, STRAP, MRPS25, NPEPPS, PPRC1, FRG1, TRIM11, SLC35A3, CKAP2, ANXA11, OGFOD3, BRD3, PCNX1, TMEM260, PSMD2, MRM3, ATG7, NUP133, BOD1L1,
UAP1L1, RAB44, ATG4B, ANAPC16, CHEK2, NMD3, BUD13, ATP2A3, IMPDH1, ECT2, SMG7, RANBP10, PIK3C3, ALKBH6, MAP4K4, RAD17, CUL9, SMPD1, POLM, DNPEP, TIMM23B, GLYR1, FES, ATXN2, SYNRG,
BLTP1, GPBP1L1, RAPGEF1, TMEM209, GUK1, RREB1, ZNF746, HDAC8, CLIP2, CHCHD7, PCF11, ARMC8, SLC7A6OS, CC2D1B, IDH3A, TAMM41, TRAPPC14, ASPSCR1, KIT, MRTO4, HNRNPM, SLC9D1, POMGNT1, CMPK1, EHMT2,
PICALM, EFCAB14, PARPBP, BRMS1, RPE, KCTD20, ENTR1, SERPINB8, GALT, MRRF, PRMT7, ROGDI, DYNC1I2, DHX29, ITGAM, PAN3, SETD5, CASP8, PLCB2, NCOA2, MIF4GD, QSOX1, THOC1, AKAP10, BTN2A3P,
KARS1, MTFP1, EIF4E3, TPM3, GGA3, ELMO1, SCRN2, MAN1A2, FAM219B, PTCD3, GALK2, TTC7A, RHOT2, ILRUN, RELT, ZNF516, EFL1, SLC25A29, MLYCD, TMEM161A, METTL16, SCAMP1, HNRNPU, ZFP91, SRPK2,
WSB1, ITGA5, RETREG3, SART1, SFI1, POLL, FMNL1, NSRP1, CENATAC, CRTC1, DRAM2, STRN4, COQ8A, ABI1, TAF1C, DRG2, APAF1, ZNF618, NBEAL2, NAGPA, SPTAN1, METTL8, LDB1, MKNK1, ABTB1,
PIBF1, TCP1, STXBP5, GNAS, FAM3A, DXO, OFD1, PHF8, MVB12A, YIPF2, TYK2, TIMM17B, UPP1, CHFR, TBC1D24, CLN3, RHBDF2, SLC16A3, DENND3, PCED1A, DEPDC5, PIGU, LRCH3, SLC35A1, MICB,
ALDH16A1, GOLGA2, AP4B1, PGPEP1, VARS2, SLC35F5, RITA1, OCEL1, RASSF4, TRMT2A, NBAS, LSM6, RAP1GDS1, PAN2, FAM76B, SLMAP, CEP85, TMEM120A, TAGAP, NOC4L, PDK1, PIGQ, GPS1, ZNF146, SGSM2,
DYNC1LI2, ATG13, PDIA5, PTPN7, RIT1, CREB1, USP19, BTBD3, MPV17, SLC39A11, ADGRE2, SCFD2, TFAM, SNX20, INTS13, NOTCH2, ACAD10, SCMH1, NFU1, ACAP2, CLTC, STAT3, CDC14A, SUN2, AKAP8,
RANBP3, USP48, HCK, PPP6R3, GRK3, ABCA7, R3HDM1, KIF22, TMEM219, RASA3, DMAC2, SUPT20H, ZNF692, CMIP, ATP8B4, ATF2, STAU1, PNISR, VKORC1, ASCC2, EP400, PIK3CB, TTC3, MTA1, HYAL3,
KMT2D, ZNF266, PPAN-P2RY11, GTF3C5, JMJD7-PLA2G4B, NUMB, DHX38, P2RX4, MADD, NSMF, PBRM1, DNM2, SZT2, LGALS3BP, BAP1, ITGB1BP1, NELFA, UBR1, HSD17B4, RNF111, MTAP, CCM2, SLC38A10, PHC3, TOP3B,
SEC24B, CYTH1, CAPN15, ADAM8, RPEL1, PUS7, EZH2, ANKMY1, CWF19L1, RAB40C, CDK10, NDST1, VPS54, AKAP13, INTS6, MAPKAP1, MAPK12, CREB3L4, DHDDS, SPAST, RAD1, ZBTB48, KIAA0319L, GOSR1, FIP1L1,
MAN2C1, ORC4, LETMD1, SLC43A3, RAD51AP1, LRRFIP2, SPEN, ALG13, FKBP11, KDM5C, NDE1, EZH1, GMPR2, ABCF3, DPAGT1, ZNF451, KDM2A, MTHFSD, RAD51, HNRNPH1, UGGT1, SCLT1, PIP4K2A, UBXN11, SSH3,
ADGRE5, LTB4R, ST3GAL6, WNK1, PLEKHB2, FBXW11, ARHGAP23, WDR45, SH3BP1, DOCK2, CRYZ, TUT1, JAK2, GMIP, GADD45A, ITPR1, KMT2C, CEP250, RHNO1, MMS19, FYN, EHBP1L1, RAD50, ZC3H11B, TIMM23,
ZNF106, CPNE1, MFN2, ATP5MF, TMEM183A, CATSPERH, TENT2, ELP2, DNASE1L1, DMXL1, EMID1, MTERF4, GSK3B, ZAP70, YIPF4, INTS3, CCDC88C, BCAP29, LDAH, YTHDC2, OSBPL3, HACL1, BAZ1A, ZZEF1, PRKAR2A,
KDM4B, DTX2, OSBPL1A, THOC5, GSTZ1, ADAM15, CAD, CEP57, TRAF3IP3, MYCBP2, TIMM10B, SIKE1, PIGH, MRNIP, PLB1, ZNF76, FUZ, LSM1, SPAG9, PIP5K1C, PGGHG, MPHOSPH9, PPIE, TLK2, DVL2,
RAPGEF6, LPXN, ADPGK, STAB1, DPH5, P4HTM, TSG101, MDP1, FEM1C, ZDHHC17, OSBPL9, HDAC6, CHST11, ZC3H11A, CCDC91, MCTP2, B4GALT3, MAN2A2, PLA2G4B, HMGB1, DNAJC2, CTNND1, GGCT, DERL1, PHYH,
ZBTB44, FOXN3, SUCO, EMC1, COG2, TMC6, TPCN2, PTOV1, MACF1, FMR1, THADA, ZNF655, COASY, DGUOK, BAZ2B, SRD5A3, MICA, ABCB8, PHPT1, PDSS1, VEGFA
